ELL3 (Homo sapiens): relations recorded in curated interaction databases

ELL3 interacts with ADD3 (IntAct/BioGRID) [PMID 26186194, 28514442]; AFF1 (IntAct/BioGRID) [PMID 26186194, 28514442, 33961781]; AFF4 (IntAct/BioGRID) [PMID 26186194, 28514442, 33961781]; CCNT1 (IntAct/BioGRID) [PMID 26186194, 28514442, 33961781]; CCNT2 (IntAct/BioGRID) [PMID 26186194, 28514442, 33961781]; CDK14 (IntAct/BioGRID) [PMID 26186194, 28514442, 33961781]; CDK9 (IntAct) [PMID 21729782]; CMYA5 (IntAct) [PMID 19343720]; CT45A5 (BioGRID) [PMID 33961781]; EAF1 (IntAct/BioGRID) [PMID 21729782, 26186194, 28514442, 32296183, 33961781]; EAF2 (IntAct/BioGRID) [PMID 26186194, 28514442, 33961781]; ELL (IntAct/BioGRID) [PMID 26186194, 28514442, 33961781]; FTH1 (IntAct/BioGRID) [PMID 16169070]; HNF4A (BIND) [PMID 14988562]; HSF1 (BioGRID) [PMID 36339263]; ICE1 (IntAct/BioGRID) [PMID 22195968, 26186194, 28514442, 33961781]; ICE2 (IntAct/BioGRID) [PMID 22195968, 26186194, 28514442, 33961781]; MED26 (IntAct) [PMID 21729782]; MLLT1 (IntAct/BioGRID) [PMID 26186194, 28514442, 33961781]; MLLT3 (IntAct/BioGRID) [PMID 20431927, 21729782, 26186194, 28514442, 33961781]; PIP4K2A (IntAct/BioGRID) [PMID 28514442, 33961781]; PLCD3 (BioGRID) [PMID 33961781]; SELENBP1 (BioGRID) [PMID 33961781]; SIRT1 (IntAct/BioGRID) [PMID 19343720]; SP110 (BioGRID) [PMID 31753913].
ELL3 interacts with TP53 (BioGRID) [PMID 26540344].
ELL3 is in a complex with AFF1 (CORUM) [PMID 20159561]; AFF4 (CORUM) [PMID 20159561]; CCNT1 (CORUM) [PMID 20159561]; CCNT2 (CORUM) [PMID 20159561]; CDK9 (CORUM) [PMID 20159561]; EAF1 (CORUM) [PMID 20159561]; ELL (CORUM) [PMID 20159561]; ELL2 (CORUM) [PMID 20159561]; ICE1 (IntAct) [PMID 14681455, 23932780, 25575120, 32102997]; ICE2 (IntAct) [PMID 14681455, 23932780, 25575120, 32102997]; MLLT1 (CORUM) [PMID 20159561]; MLLT3 (CORUM) [PMID 20159561]; ZC3H8 (IntAct) [PMID 14681455, 23932780, 25575120, 32102997].